# regulation of Notch signaling pathway (GO:0008593)

Organism: Caenorhabditis elegans
Source: WormEnrichr library GO Biological Process AutoRIF
Set type: genes linked to the term through PubMed papers that mention both

Genes (101):
- alx-1 (Apoptosis-linked gene 2-interacting protein X 1)
- apx-1 (Anterior pharynx in excess protein 1;Delta-like protein;EGF-like domain-containing protein)
- ark-1 (Ack-related non-receptor tyrosine kinase)
- bar-1 (Beta-catenin/armadillo-related protein 1)
- bre-5 (Beta-1,3-galactosyltransferase bre-5;Hexosyltransferase)
- cdk-8 (Cyclin-dependent kinase 8)
- cdt-1 (CDT1 Geminin-binding domain-containing protein)
- cdt-2 (WD_REPEATS_REGION domain-containing protein)
- cic-1 (Cyclin-C)
- cog-1 (Homeobox domain-containing protein)
- cul-1 (Cullin-1)
- cul-4 (Cullin-4)
- cwn-1 (Protein Wnt-1)
- cwn-2 (Protein Wnt-2)
- cyb-3 (G2/mitotic-specific cyclin-B3)
- cyd-1 (G1/S-specific cyclin-D)
- cye-1 (G1/S-specific cyclin-E)
- daf-12 (Nuclear hormone receptor HR3;Nuclear hormone receptor family member daf-12)
- daf-16 (Forkhead box protein O)
- daf-18 (Phosphatidylinositol 3,4,5-trisphosphate 3-phosphatase and dual-specificity protein phosphatase daf-18)
- daf-2 (Insulin-like receptor subunit beta;Protein kinase domain-containing protein;receptor protein-tyrosine kinase)
- daf-3 (Smad protein daf-3)
- daf-5 (Ski protein homolog)
- daf-7 (Dauer larva development regulatory growth factor daf-7)
- ddb-1 (DNA damage-binding protein 1)
- dlk-1 (Mitogen-activated protein kinase kinase kinase dlk-1)
- dpy-22 (Mediator of RNA polymerase II transcription subunit 12)
- dsl-1 (Delta-like protein dsl-1)
- dsl-3 (Delta-like protein)
- egl-15 (Myoblast growth factor receptor egl-15;receptor protein-tyrosine kinase)
- egl-17 (uncharacterized protein)
- egl-18 (Putative transcription factor egl-18)
- egl-20 (Protein Wnt)
- egl-38 (Paired box protein 5 homolog)
- ego-2 (BRO1 domain-containing protein)
- elt-2 (Transcription factor elt-2)
- eor-1 (C2H2-type domain-containing protein;Zinc finger protein)
- eor-2 (EOR-2)
- F15E6.3 (Glycine-rich cell wall structural protein)
- F46C5.9 (WD_REPEATS_REGION domain-containing protein)
- farl-11 (DUF3402 domain-containing protein;Far11/STRP C-terminal domain-containing protein)
- gap-3 (Ras-GAP domain-containing protein;SH2 domain-containing protein)
- gbb-2 (Gamma-aminobutyric acid type B receptor subunit 2)
- gld-1 (Female germline-specific tumor suppressor gld-1)
- gld-3 (Defective in germ line development protein 3)
- glp-1 (glp-1/Notch intracellular domain)
- hlh-25 (Helix-loop-helix protein 25)
- hlh-6 (Helix-loop-helix protein 6)
- hop-1 (Presenilin hop-1)
- iffb-1 (Eukaryotic translation initiation factor 5B)
- kri-1 (FERM domain-containing protein)
- lag-1 (Suppressor of hairless protein homolog)
- lag-2 (Protein lag-2)
- let-19 (Mediator of RNA polymerase II transcription subunit 13)
- let-23 (Receptor tyrosine-protein kinase let-23;receptor protein-tyrosine kinase)
- let-60 (Ras protein let-60)
- let-765 (Protein strawberry notch homolog)
- lig-4 (DNA ligase IV)
- lin-1 (ETS domain-containing protein)
- lin-11 (Protein lin-11)
- lin-12 (lin-12/Notch intracellular domain)
- lin-17 (Frizzled-4)
- lin-18 (Inactive tyrosine-protein kinase RYK)
- lin-25 (Protein lin-25)
- lin-26 (Transcription factor lin-26)
- lin-29 (C2H2-type domain-containing protein;Zinc finger transcription factor lin-29)
- lin-3 (EGF-like domain-containing protein;Protein lin-3)
- lin-31 (Protein lin-31)
- lin-39 (Homeobox protein lin-39)
- lin-44 (Abnormal cell lineage protein 44)
- lin-45 (Raf homolog serine/threonine-protein kinase)
- lip-1 (Dual specificity protein phosphatase lip-1)
- lst-1 (Lateral signaling target 1 protein)
- mab-5 (Homeobox protein mab-5)
- mig-1 (Frizzled-4)
- mig-14 (Protein wntless homolog)
- mom-2 (Protein mom-2)
- mom-5 (Protein mom-5)
- mpk-1 (Mitogen-activated protein kinase mpk-1)
- osm-11 (Notch ligand osm-11)
- pax-2 (Paired box protein 2 homolog)
- pha-4 (Defective pharyngeal development protein 4)
- puf-8 (PUM-HD domain-containing protein)
- sel-1 (S5 DRBM domain-containing protein)
- sel-10 (F-box/WD repeat-containing protein sel-10)
- sel-12 (Presenilin sel-12)
- sem-4 (Spalt-like protein sem-4)
- sem-5 (Sex muscle abnormal protein 5)
- skn-1 (BZIP domain-containing protein;Protein skinhead-1)
- skp-1 (mammalian SKIP (Ski interacting protein) homolog)
- skr-1 (Skp1-related protein)
- sma-9 (Transcription factor sma-9)
- spr-1 (REST corepressor spr-1)
- spr-5 (Lysine-specific histone demethylase 1)
- sur-2 (Mediator of RNA polymerase II transcription subunit 23)
- sygl-1 (Ecdysone-induced protein 74EF)
- tbx-37 (T-box protein 37)
- tbx-38 (T-box protein 38)
- unc-129 (BMP-like protein unc-129)
- unc-130 (Forkhead box protein unc-130)
- wwp-1 (E3 ubiquitin-protein ligase wwp-1)
